Organism: Homo sapiens
Source: HGNC gene groups

Members (13):
GRAMD1A, GRAMD1B, GRAMD1C, GRAMD2A, GRAMD2B, GRAMD4, NSMAF, TBC1D8, TBC1D8B, TBC1D9, TBC1D9B, WBP2, WBP2NL

Further genes annotated to more specific terms (15):
MTM1 MTMR1 MTMR10 MTMR11 MTMR12 MTMR14 MTMR2 MTMR3 MTMR4 MTMR6 MTMR7 MTMR8 MTMR9 SBF1 SBF2

Gene group: GRAM domain containing (GRAM)
References: PMID:11050430.
Identifier: HGNC group 1146
Child terms with annotated genes: Myotubularins (MTM) (15)
